Organism: Homo sapiens
Source: Harmonizome dataset GeneRIF Biological Term Annotations
Set type: biological term
Association: gene-biological term associations from literature-supported statements describing functions of genes
Measurement: association by literature curation

Genes (74):
- APOE (apolipoprotein E)
- ATOH1 (atonal bHLH transcription factor 1)
- AVPR1A (arginine vasopressin receptor 1A)
- BDNF (brain derived neurotrophic factor)
- BIRC5 (baculoviral IAP repeat containing 5)
- CACNA1D (calcium voltage-gated channel subunit alpha1 D)
- CALB2 (calbindin 2)
- CCKAR (cholecystokinin A receptor)
- CD34 (CD34 molecule)
- CHD7 (chromodomain helicase DNA binding protein 7)
- CHRFAM7A (CHRNA7 (exons 5-10) and FAM7A (exons A-E) fusion)
- CHRNA4 (cholinergic receptor nicotinic alpha 4 subunit)
- CHRNA7 (cholinergic receptor nicotinic alpha 7 subunit)
- CMIP (c-Maf inducing protein)
- COMT (catechol-O-methyltransferase)
- DBH (dopamine beta-hydroxylase)
- DCLK1 (doublecortin like kinase 1)
- DRD3 (dopamine receptor D3)
- EPS8 (EGFR pathway substrate 8, signaling adaptor)
- FGF2 (fibroblast growth factor 2)
- FOXP2 (forkhead box P2)
- GABRA2 (gamma-aminobutyric acid type A receptor subunit alpha2)
- GAD2 (glutamate decarboxylase 2)
- GJB2 (gap junction protein beta 2)
- GRIA3 (glutamate ionotropic receptor AMPA type subunit 3)
- GRIN1 (glutamate ionotropic receptor NMDA type subunit 1)
- GRM3 (glutamate metabotropic receptor 3)
- GRM7 (glutamate metabotropic receptor 7)
- GRM8 (glutamate metabotropic receptor 8)
- GSTA1 (glutathione S-transferase alpha 1)
- HGF (hepatocyte growth factor)
- HTR1B (5-hydroxytryptamine receptor 1B)
- KCNH2 (potassium voltage-gated channel subfamily H member 2)
- KIAA0319 (KIAA0319)
- KRT8 (keratin 8)
- KRT86 (keratin 86)
- LGI1 (leucine rich glioma inactivated 1)
- MAPT (microtubule associated protein tau)
- MECP2 (methyl-CpG binding protein 2)
- MMP9 (matrix metallopeptidase 9)
- MT-TS2 (mitochondrially encoded tRNA serine 2 (AGU/C))
- MTHFR (methylenetetrahydrofolate reductase)
- MYO1B (myosin IB)
- NCAM1 (neural cell adhesion molecule 1)
- NEFL (neurofilament light chain)
- NGF (nerve growth factor)
- NOS1 (nitric oxide synthase 1)
- NOS3 (nitric oxide synthase 3)
- NRG1 (neuregulin 1)
- NRGN (neurogranin)
- OGN (osteoglycin)
- OPA1 (OPA1 mitochondrial dynamin like GTPase)
- OTOF (otoferlin)
- PAX6 (paired box 6)
- PCDH15 (protocadherin related 15)
- PJVK (pejvakin)
- POU3F4 (POU class 3 homeobox 4)
- PPP1R1B (protein phosphatase 1 regulatory inhibitor subunit 1B)
- PSEN1 (presenilin 1)
- PTPRD (protein tyrosine phosphatase receptor type D)
- ROBO1 (roundabout guidance receptor 1)
- S100A1 (S100 calcium binding protein A1)
- S100A7 (S100 calcium binding protein A7)
- S100B (S100 calcium binding protein B)
- SHH (sonic hedgehog signaling molecule)
- SLC12A6 (solute carrier family 12 member 6)
- SLC26A5 (solute carrier family 26 member 5)
- SLC6A4 (solute carrier family 6 member 4)
- SLITRK6 (SLIT and NTRK like family member 6)
- TGFB1 (transforming growth factor beta 1)
- TMEM126A (transmembrane protein 126A)
- TSPEAR (thrombospondin type laminin G domain and EAR repeats)
- WHRN (whirlin)
- ZNF804A (zinc finger protein 804A)

Gene list: auditory
